Organism: Homo sapiens
Source: Human Reference Atlas ASCT+B tables
Organ: allen brain
References: Bakken, Trygve E et al. 2021. “Comparative Cellular Analysis of Motor Cortex in Human, Marmoset and Mouse.” Nature 598 (7879): 111–19. https://doi.org/10.1038/s41586-021-03465-8.; https://doi.org/10.1038/s41586-021-03465-8

Gene markers (3):
HGF, ITGA1, STON2

Cell type: Inh L5-6 SST DNAJC14, allen brain
Located in: Primary motor cortex
